Gene list: meiotic DNA double-strand break formation (GO:0042138)
Species: Drosophila melanogaster
Database: FlyEnrichr library GO Biological Process GeneRIF Predicted zscore
Set type: genes predicted for the term from their co-expression with genes already linked to it

Genes (24):
BubR1 cmet cnk Dcr-1 emb Ge-1 hyd mei-41 msk msps Nup154 Nup214 Nup358 pav pds5 PolH POSH rig rod Sas-4 SMC1 Spc105R Sym woc
